# synaptic vesicle endocytosis (GO:0048488)

Organism: Caenorhabditis elegans
Source: WormEnrichr library GO Biological Process GeneRIF Predicted zscore
Set type: genes predicted for the term from their co-expression with genes already linked to it

Genes (200):
abts-3 acy-1 acy-2 aex-3 amt-3 arcp-1 atln-2 avr-14 bug-1 C03H5.6 C26D10.6 C29H12.6 cab-1 cah-6 camt-1 ccb-1 cdka-1 cest-19 cfi-1 cha-1 che-12 che-3 ckr-2 cla-1 clh-2
clip-1 cmk-1 cpna-5 daf-37 daf-5 dgk-1 dgk-3 dgk-5 DH11.5 dkf-2 dmsr-1 dmsr-8 dop-2 dop-5 dyc-1 dyn-1 eat-4 egl-10 egl-19 egl-2 egl-21 egl-8 exp-2 F10E7.9 F19C6.3
F20D6.8 F21D12.3 F28E10.1 F32B5.7 F54E4.3 F54G2.1 flp-1 fmil-1 frm-3 frm-8 gar-1 gar-2 gbb-1 gbb-2 glb-25 glc-3 glr-5 gnrr-4 gpa-7 gpcp-1 grk-2 H10E21.5 H11E01.3 hda-4 hif-1
ida-1 ilcr-1 inx-1 jip-1 jnk-1 jph-1 K05F1.6 kcc-2 kcnl-1 kin-1 kin-2 klp-4 kvs-3 lad-2 lev-10 lfi-1 lgc-39 lgc-46 lgc-56 lim-9 lin-14 lron-14 madd-4 mapk-15 marc-5
max-1 mca-3 mec-1 mfsd-6 mgl-2 mgl-3 mig-39 mpz-1 nca-2 ncx-4 nep-11 nep-21 nep-26 nhr-1 npr-2 npr-3 nrsn-1 nrx-1 nssp-70 olrn-1 pde-1 pde-3 pde-4 pdfr-1 pghm-1
pitp-1 pkc-1 plc-1 pll-1 plx-2 prhg-1 ptl-1 ptp-3 qui-1 rab-3 rbf-1 rgs-6 rhgf-1 rimb-1 rpy-1 sad-1 seb-3 shl-1 sipa-1 slo-1 snt-1 snt-4 sol-1 sul-2 syd-1
T12A7.2 T28D6.4 T28D6.5 tag-180 tax-6 tba-5 tbc-16 tbc-8 tmc-1 tom-1 tpa-1 trk-1 trp-2 twk-2 twk-39 tyra-3 ubc-17 unc-1 unc-10 unc-103 unc-104 unc-13 unc-14 unc-16 unc-17
unc-18 unc-2 unc-25 unc-31 unc-36 unc-41 unc-43 unc-53 unc-58 unc-64 unc-7 unc-73 unc-77 unc-79 unc-80 unc-9 VM106R.1 W05H12.1 Y54G2A.26 Y64G10A.7 Y73F8A.5 ZC581.9 zfh-2 ZK265.7 ZK287.1
